GO term: acetyl-CoA metabolic process
Species: Sus scrofa
Database: Gene Ontology annotations
Description: The chemical reactions and pathways involving acetyl-CoA, a derivative of coenzyme A in which the sulfhydryl group is acetylated; it is a metabolite derived from several pathways (e.g. glycolysis, fatty acid oxidation, amino-acid catabolism) and is further metabolized by the tricarboxylic acid cycle. It is a key intermediate in lipid and terpenoid biosynthesis.
Identifier: GO:0006084
Synonyms: acetyl coenzyme A metabolic process; acetyl coenzyme A metabolism; acetyl-CoA metabolism
Parent terms: is a acyl-CoA metabolic process
Child terms with annotated genes: acetyl-CoA biosynthetic process (11); isopentenyl diphosphate biosynthetic process, mevalonate pathway (5); acetyl-CoA catabolic process (3)
Aspect: biological process
Evidence codes: IBA biological aspect of ancestor; IEA electronic annotation

Genes annotated directly (6):
- ACACA (acetyl-CoA carboxylase alpha): involved in, IEA
- ACACB (acetyl-CoA carboxylase beta): involved in, IEA
- ACOT12 (acyl-CoA thioesterase 12): involved in, IBA
- HMGCS1 (3-hydroxy-3-methylglutaryl-CoA synthase 1): involved in, IEA; IBA
- HMGCS2 (3-hydroxy-3-methylglutaryl-CoA synthase 2): involved in, IEA; IBA
- LOC110260333 (hydroxymethylglutaryl-CoA synthase, mitochondrial-like): involved in, IEA; IBA

Further genes annotated to more specific terms (17):
- ACAT1 (acetyl-CoA acetyltransferase 1)
- ACLY (ATP citrate lyase)
- ACSS1 (acyl-CoA synthetase short chain family member 1)
- ACSS2 (acyl-CoA synthetase short chain family member 2)
- DLAT (dihydrolipoamide S-acetyltransferase)
- DLD (dihydrolipoamide dehydrogenase)
- HMGCR (3-hydroxy-3-methylglutaryl-CoA reductase)
- MLYCD (malonyl-CoA decarboxylase)
- MVD (mevalonate diphosphate decarboxylase)
- MVK (mevalonate kinase)
- NME1 (NME/NM23 nucleoside diphosphate kinase 1)
- NUDT8 (nudix hydrolase 8)
- PDHA1 (pyruvate dehydrogenase E1 subunit alpha 1)
- PDHB (pyruvate dehydrogenase E1 subunit beta)
- PDHX (pyruvate dehydrogenase complex component X)
- PMVK (phosphomevalonate kinase)
- PPCS (phosphopantothenoylcysteine synthetase)
